# ZFP36L1 (ZFP36 like 1 zinc finger CCCH-type)

Organism: Homo sapiens
Source: GTRD 20.06
Method: at least one ChIP-seq meta-cluster of the factor in the promoter, -1000 to +100 bp from the transcription start site

Bound genes (95):
AC008443.4, AC008738.1, AC051619.8, AC073896.4, AC084082.1, AC108134.2, AC245014.1, AC246785.3, AGBL5, AGBL5-AS1, AJ003147.1, AJ003147.2, AL139099.4, AL627171.1, ALOXE3, ANG, B4GAT1, B4GAT1-DT, BCAR3, C2orf42, CFAP418, DPP9, ENSG00000204709, ENSG00000224157, ENSG00000230530,
ENSG00000250222, ENSG00000259060, ENSG00000259171, FBXO31, FMC1, FMC1-LUC7L2, GTF2H4, H3C9P, H4C8, HCFC1, HJV, HMGN4, HSPA6, ILF2, KNL1, LASP1, LINC00240, LINC01623, LINC01962, LINC02453, LINC02739, LINC03126, LRP3, LTA4H, MAP1LC3B,
MCRIP2, METTL26, MIR4521, MIR4638, MYNN, NCOA7, NDUFS7, PAMR1, PHF12, PIPOX, PLEKHG2, PLXDC1, POLG, POLG-DT, POLR3E, PPEF1, PPP6R3, PRMT5, PRMT5-DT, PSMB3, RAB11A, RN7SL1, RN7SL2, RNASE11, RNASE4,
RNF130, RPS29, SACM1L, SHF, SLC27A4, SMARCC2, SRP68, SUGT1, SUGT1-DT, TIA1, TRIM41, VARS2, Vault-3, VPS53, VTRNA1-1, VTRNA1-2, VTRNA1-3, VTRNA2-1, WBP4, ZNF839
